# chromosome 15q24 deletion syndrome

Organism: Homo sapiens
Source: Rat Genome Database disease ontology annotations
Evidence codes: IAGP association of genotype and phenotype

A chromosomal deletion syndrome that is characterized by dysmorphic facial features, intellectual disability and seizure, has material basis in autosomal dominant inheritance of mutation in the SIN3A gene causing partial deletion of the long arm of chromosome 15.

Genes annotated directly (1):
- SIN3A (SIN3 transcription regulator family member A): IAGP from ClinVar; IAGP from OMIM; IAGP from ClinVar PMID:25741868; 1 more

Identifier: DOID:0060395
Synonyms: 15q24 deletion; 15q24 microdeletion; 15q24 microdeletion syndrome; interstitial deletion of chromosome 15q24; SIN3A-related condition; SIN3A-related intellectual disability syndrome
Parent terms: is a autosomal dominant disease; is a chromosomal deletion syndrome; is a intellectual disability
